# melanosome

Organism: Macaca mulatta
Source: Gene Ontology annotations
Aspect: cellular component
Evidence codes: IBA biological aspect of ancestor; IEA electronic annotation; ISS sequence or structural similarity

A tissue-specific, membrane-bounded cytoplasmic organelle within which melanin pigments are synthesized and stored. Melanosomes are synthesized in melanocyte cells.

Genes annotated directly (7):
- ATP6V1G2 (ATPase H+ transporting V1 subunit G2): located in, IEA; ISS
- DCT (dopachrome tautomerase): located in, IEA | is active in, IBA
- FLOT1 (flotillin 1): located in, IEA; ISS
- OCA2 (OCA2 melanosomal transmembrane protein): is active in, IEA
- RAB32 (RAB32, member RAS oncogene family): is active in, IBA
- TYR (tyrosinase): located in, IEA | is active in, IBA
- TYRP1 (tyrosinase related protein 1): is active in, IBA

Genes annotated directly: located in, IEA (54):
- RAB1A (RAB1A, member RAS oncogene family)
- RAB5A (RAB5A, member RAS oncogene family)
- ANXA6 (annexin A6)
- MMP14 (matrix metallopeptidase 14)
- PDIA3 (protein disulfide isomerase family A member 3)
- ATP6V1B2 (ATPase H+ transporting V1 subunit B2)
- ITGB3 (integrin subunit beta 3)
- MYRIP (myosin VIIA and Rab interacting protein)
- RAB5C (RAB5C, member RAS oncogene family)
- HSP90AB1 (heat shock protein 90 alpha family class B member 1)
- CALU (calumenin)
- ATP6V0A1 (ATPase H+ transporting V0 subunit a1)
- MFSD12 (major facilitator superfamily domain containing 12)
- HSPA5 (heat shock protein family A (Hsp70) member 5)
- HSP90B1 (heat shock protein 90 beta family member 1)
- MYH11 (myosin heavy chain 11)
- RAB9A (RAB9A, member RAS oncogene family)
- CD63 (CD63 molecule)
- PDCD6IP (programmed cell death 6 interacting protein)
- GPR143 (G protein-coupled receptor 143)
- HPS4 (HPS4 biogenesis of lysosomal organelles complex 3 subunit 2)
- MYO5A (myosin VA)
- ITGB1 (integrin subunit beta 1)
- PDIA4 (protein disulfide isomerase family A member 4)
- STX3 (syntaxin 3)
- RAB17 (RAB17, member RAS oncogene family)
- TFRC (transferrin receptor)
- PPIB (peptidylprolyl isomerase B)
- MYO7A (myosin VIIA)
- PDIA2 (protein disulfide isomerase family A member 2)
- SLC1A4 (solute carrier family 1 member 4)
- CNP (2',3'-cyclic nucleotide 3' phosphodiesterase)
- SGSM2 (small G protein signaling modulator 2)
- ERP29 (endoplasmic reticulum protein 29)
- NCSTN (nicastrin)
- GCHFR (GTP cyclohydrolase I feedback regulator)
- HSPA8 (heat shock protein family A (Hsp70) member 8)
- P4HB (prolyl 4-hydroxylase subunit beta)
- DNAJC5 (DnaJ heat shock protein family (Hsp40) member C5)
- HSP90AA1 (heat shock protein 90 alpha family class A member 1)
- ANKRD27 (ankyrin repeat domain 27)
- RAB5B (RAB5B, member RAS oncogene family)
- TMEM33 (transmembrane protein 33)
- RAB35 (RAB35, member RAS oncogene family)
- APOE (apolipoprotein E)
- CTNS (cystinosin, lysosomal cystine transporter)
- SLC1A5 (solute carrier family 1 member 5)
- SLC24A5 (solute carrier family 24 member 5)
- GANAB (glucosidase II alpha subunit)
- MREG (melanoregulin)
- CAPG (capping actin protein, gelsolin like)
- TPP1 (tripeptidyl peptidase 1)
- SEC22B (SEC22 homolog B, vesicle trafficking protein)
- SLC3A2 (solute carrier family 3 member 2)

Genes annotated directly: is active in, IBA | located in, IEA (4):
MLANA, PMEL, RAB27B, RAB38

Further genes annotated to more specific terms (11):
- ABCB6 (ATP binding cassette subfamily B member 6)
- ATG9A (autophagy related 9A)
- ATP7A (ATPase copper transporting alpha)
- BACE2 (beta-secretase 2)
- CANX (calnexin)
- DTNBP1 (dystrobrevin binding protein 1)
- GPNMB (glycoprotein nmb)
- RAB7A (RAB7A, member RAS oncogene family)
- SLC45A2 (solute carrier family 45 member 2)
- TH (tyrosine hydroxylase)
- TPCN2 (two pore segment channel 2)

Identifier: GO:0042470
Parent terms: is a pigment granule
Child terms with annotated genes: melanosome membrane (20)
